Curated Gene Ontology annotations of one organism
Evidence codes: EXP inferred from experiment; IDA direct assay; IMP mutant phenotype; IPI physical interaction; ISS sequence or structural similarity

host cell cytoplasm (cellular component, GO:0030430)
- P26663 (Genome polyprotein): located in, ISS; located in, IMP PMID:9188558; located in, IMP PMID:7853516

host cell cytosol (cellular component, GO:0044164)
- P26663: located in, IMP PMID:9188558

host cell endoplasmic reticulum membrane (cellular component, GO:0044167)
- P26663: located in, ISS

host cell lipid droplet (cellular component, GO:0044186)
- P26663: located in, EXP PMID:17188392; located in, ISS

host cell mitochondrial membrane (cellular component, GO:0044191)
- P26663: located in, ISS

host cell mitochondrion (cellular component, GO:0033650)
- P26663: located in, ISS

host cell nucleus (cellular component, GO:0042025)
- P26663: located in, ISS; located in, IMP PMID:9188558

host cell plasma membrane (cellular component, GO:0020002)
- P26663: located in, ISS

5'-3' RNA polymerase activity (molecular function, GO:0034062)
- P26663: enables, EXP PMID:20194503; enables, EXP PMID:9343198

ATP hydrolysis activity (molecular function, GO:0016887)
- P26663: enables, ISS

identical protein binding (molecular function, GO:0042802)
- P26663: enables, IPI with UniProtKB:P26663-PRO_0000037540 PMID:18179252

protease binding (molecular function, GO:0002020)
- P26663: enables, IPI with UniProtKB:P26663-PRO_0000037536 PMID:7853516

protein binding (molecular function, GO:0005515)
- P26663: enables, IPI with UniProtKB:Q62245 PMID:15767257; enables, IPI with UniProtKB:P52480 PMID:18519040; enables, IPI with UniProtKB:Q8WTV0 PMID:12356718

ribonucleoside triphosphate phosphatase activity (molecular function, GO:0017111)
- P26663: enables, ISS

serine-type peptidase activity (molecular function, GO:0008236)
- P26663: enables, IDA PMID:7853516

Organism: Hepatitis C virus (isolate BK)
